PMC12464728-HSR2-8-e71283-s008.pdf-355-MAF_MAF
Homo sapiens, Harmonizome dataset Rummagene Transcription Factor Associations 2026

Study: PMC12464728
Set type: transcription factor
Association: gene-transcription factor associations from automated text-mining of biomedical literature
Measurement: association by text-mining

Genes (46):
AHR ATF6 ATOH7 BACH2 BCL6B BHLHE40 BMAL1 CREB3 DNTTIP1 E2F7 GATAD2B GLI1 GSC2 HES1 HEY1 HOXB9 HOXC11 KLF11 MYBL2 NFATC2 NR5A2 PCGF2 PPARG SATB1 SIX5
SP100 SP2 TCF21 TCF7 TEAD2 TIGD3 TLX1 VDR ZBTB5 ZFP57 ZFP82 ZNF205 ZNF207 ZNF26 ZNF275 ZNF277 ZNF280A ZNF433 ZNF503 ZNF629 ZNF850
